atherosclerotic
Homo sapiens, Harmonizome dataset GeneRIF Biological Term Annotations

Set type: biological term
Association: gene-biological term associations from literature-supported statements describing functions of genes
Measurement: association by literature curation

Genes (355):
CD14, GGCX, ALOX5, MMP12, SLC25A14, ADAM8, CKLF, CDH5, GYPA, CDKN1A, ARG2, PTGIR, CD81, HYOU1, LPL, NPPC, FASLG, ATF3, CDKN2A, SIRT1, S100A8, PRLR, PTX3, AGER, CST3,
FOXP3, CCL18, BCL2L1, MMP3, SMAD3, ADAM10, OGN, S100A12, TFPI2, APLN, NR4A1, SREBF1, MBL2, GRN, CMKLR1, LDLRAP1, SELP, IL33, EFNA2, VEGFA, NOS3, LPA, CCN1, PPIA, CHIT1,
NR4A3, RUNX2, FURIN, CCN2, ADAMTS1, NR1H3, PGF, GHRL, PTGS2, NPPB, NTN1, C5AR2, RAC1, CD40, ITGAV, MCAM, ADIPOQ, PDGFB, VWF, HSPB1, MMP7, TGM2, PTEN, APOM, ANKRD1,
CD36, MIR145, CYBB, COPS5, CX3CR1, FADS2, AGTR2, AZU1, AGT, IL2, CD40LG, HEY2, CYBA, COL2A1, CYP7A1, HPSE, CAMP, HMGB1, MYLIP, KRT18, HSD11B1, LEPQTL1, LEP, EDN1, FCGR2A,
TNFSF4, PTH, ST3GAL5, PRKCH, RXRA, ABHD2, SERPINB9, IFNA2, PLA2G10, AOC3, IL6, MMP14, MIR24-1, PLTP, HMGA1, DPP9, ITGB2, PLA2G7, ENPP1, FCGR3A, TGFBR2, ENG, THBS1, SAA1, ALB,
FABP4, DPP8, FADS1, FASN, TNFSF11, TFPI, TLR2, CCL26, MMP2, NPR2, UCP2, NLRP3, ADRB2, TNFSF13B, VKORC1, CXCL13, NEWENTRY, APP, CYP11B2, SDC2, ANXA1, CXCR5, TIMP1, SLC2A3, ITGB3,
YWHAQ, PON3, CXCL8, AHSG, GP6, ALOX5AP, HABP2, NRG1, TOR2A, PPARD, PTAFR, CTSL, AIMP1, MERTK, F5, PON2, FGB, PROS1, LYZ, ACE, TNF, NFKB1, PON1, CYP19A1, TNFRSF11B,
USF1, MTHFR, ICAM1, CCL2, CTSS, MMP9, CLU, TERT, P2RY12, KRT8, CDH2, APOB, APOE, NOS2, PLA2G2A, CREB1, APOC3, FAS, EGR1, CXCL1, CYP2C19, MSR1, LCN2, IL33R, ARNT,
IL15, TNFRSF4, ABCA1, PPBP, CRP, PRL, CASP2, ADAMTS8, UNC5B, JUP, HIF1A, MPO, PARP1, APOL1, LMAN1, SERPINE1, CXCL9, BIRC5, CXCL16, CES1, MICA, ELN, PNOC, SRF, LTA4H,
PDCD1, MFGE8, CX3CL1, TBXAS1, JUN, HSPG2, CKM, TIMP2, CARD8, OLR1, CYP26B1, CAT, ITGAM, LGALS3, ADAMTS5, SEMA4D, IL9, TRIB3, TNFRSF12A, SELE, MICB, LILRB1, FLT1, MTAP, TIMP3,
SAMD1, KCNN3, PLAU, LDLR, APOH, OSM, IGF1R, NPY, PTGER2, FOSL1, PTGIS, HSPD1, SERPIND1, CCL13, LIPG, CHI3L1, PTGER4, LGMN, TXN, ADM, PPARG, MIR491, S100A9, RNLS, CALM1,
GAS6, MFN2, MYOCD, PAPPA, NPR3, CETP, SULT1E1, LTBP1, TNFSF12, IGF1, CDKN2B, CFP, FOXP1, PLG, RARRES2, PTGER3, TYRO3, IL17A, F3, SHC1, STS, ABCG1, TXNRD1, FBLN1, WNT5A,
HSPA1A, F7, P4HA1, TGFB1, TNFSF14, C3, IFNG, MIF, TNFSF13, NQO1, RTN4, GPR132, ADAMTS4, F10, SERPINE2, PCSK5, SIRT6, HFE, LCAT, FOXO1, CCR2, CAV1, GGT1, APOA4, CD68,
LIPC, SPP1, AXL, CSF2, SREBF2, PSMB5, IL10, GGT2P, RBP4, FGF2, HMOX1, TLR7, NR4A2, IRS1, ATF4, DPP4, TXNIP, MMP1, ADIPOR1, CAPN2, TLR4, ITGAL, F11R, APOA1, BSG,
TP53, IRF5, PPARGC1A, FGFR2, SOST
